Phenotype: increased compact bone volume
Species: Mus musculus
Database: Mouse Genome Informatics, Mammalian Phenotype annotations of single-gene genotypes
Description: greater than normal amount of space occupied by compact bone tissue in the skeleton
Identifier: MP:0010964
Synonyms: increased cortical bone volume
Parent terms: is a increased bone volume; is a abnormal compact bone volume

Genes whose perturbation gives this phenotype (10):
- Gata1 (GATA binding protein 1): Gata1<tm2Sho>/Gata1<tm2Sho> PMID:15005853
- Thra (thyroid hormone receptor alpha): Thra<tm1Syc>/Thra<+> PMID:24914936
- Lgals3 (lectin, galactose binding, soluble 3): Lgals3<em1Vari>/Lgals3<em1Vari> PMID:36062328
- F2r (coagulation factor II thrombin receptor): F2r<tm1Ajc>/F2r<tm1Ajc> PMID:25460576
- Galnt3 (polypeptide N-acetylgalactosaminyltransferase 3): Galnt3<tcal>/Galnt3<tcal> PMID:22912827
- Sost (sclerostin): Sost<tm1Paz>/Sost<tm1Paz> PMID:18269310
- Gsk3b (glycogen synthase kinase 3 beta): Gsk3b<tm1.1Atak>/Gsk3b<+> PMID:24099767
- Fgfr3 (fibroblast growth factor receptor 3): Fgfr3<tm3.1Llm>/Fgfr3<+> PMID:37345656
- Stat1 (signal transducer and activator of transcription 1): Stat1<tm1Rds>/Stat1<tm1Rds> PMID:12923053
- Npffr2 (neuropeptide FF receptor 2): Npffr2<tm1.1Hhzg>/Npffr2<tm1.1Hhzg> PMID:30413707
